Set: early pregnancy
Species: Homo sapiens
Database: Enrichr library DisGeNET
Set type: genes associated with a disease
Resource: https://www.disgenet.org

Genes (128):
- EGF (epidermal growth factor)
- TPT1 (tumor protein, translationally-controlled 1)
- FGFR2 (fibroblast growth factor receptor 2)
- FAAH (fatty acid amide hydrolase)
- IL37 (interleukin 37)
- MTHFR (methylenetetrahydrofolate reductase)
- PRKAR1A (protein kinase cAMP-dependent type I regulatory subunit alpha)
- SLCO6A1 (solute carrier organic anion transporter family member 6A1)
- IGF2BP3 (insulin like growth factor 2 mRNA binding protein 3)
- DEDD (death effector domain containing)
- SLC6A4 (solute carrier family 6 member 4)
- ANGPT2 (angiopoietin 2)
- KLK1 (kallikrein 1)
- GDF15 (growth differentiation factor 15)
- AGTR1 (angiotensin II receptor type 1)
- MMP15 (matrix metallopeptidase 15)
- GOT2 (glutamic-oxaloacetic transaminase 2)
- IFNG (interferon gamma)
- CD86 (CD86 molecule)
- SLC2A1 (solute carrier family 2 member 1)
- HPGDS (hematopoietic prostaglandin D synthase)
- PCLAF (PCNA clamp associated factor)
- IL6 (interleukin 6)
- VIP (vasoactive intestinal peptide)
- SLC43A2 (solute carrier family 43 member 2)
- EGFR (epidermal growth factor receptor)
- TNF (tumor necrosis factor)
- CD69 (CD69 molecule)
- VDR (vitamin D receptor)
- IL10 (interleukin 10)
- S100A11 (S100 calcium binding protein A11)
- HIF1A (hypoxia inducible factor 1 subunit alpha)
- NAT2 (N-acetyltransferase 2)
- CRISP3 (cysteine rich secretory protein 3)
- REN (renin)
- AHR (aryl hydrocarbon receptor)
- LGALS13 (galectin 13)
- TLR4 (toll like receptor 4)
- SERPINB5 (serpin family B member 5)
- RAC1 (Rac family small GTPase 1)
- NAT1 (N-acetyltransferase 1)
- ASPH (aspartate beta-hydroxylase)
- OVGP1 (oviductal glycoprotein 1)
- SERPINE1 (serpin family E member 1)
- GJA1 (gap junction protein alpha 1)
- GADD45A (growth arrest and DNA damage inducible alpha)
- ESR1 (estrogen receptor 1)
- NCAM1 (neural cell adhesion molecule 1)
- TTN (titin)
- LGALS9 (galectin 9)
- FGR (FGR proto-oncogene, Src family tyrosine kinase)
- OTC (ornithine transcarbamylase)
- SLIT2 (slit guidance ligand 2)
- BCHE (butyrylcholinesterase)
- S100A9 (S100 calcium binding protein A9)
- ANGPT1 (angiopoietin 1)
- DKK1 (dickkopf Wnt signaling pathway inhibitor 1)
- TNFSF12-TNFSF13 (TNFSF12-TNFSF13 readthrough)
- CD44 (CD44 molecule (IN blood group))
- TGFA (transforming growth factor alpha)
- FCGR3B (Fc gamma receptor IIIb)
- PRH2 (proline rich protein HaeIII subfamily 2)
- MBL2 (mannose binding lectin 2)
- CD28 (CD28 molecule)
- IGF1 (insulin like growth factor 1)
- TP53 (tumor protein p53)
- PCSK5 (proprotein convertase subtilisin/kexin type 5)
- MMP7 (matrix metallopeptidase 7)
- ITIH4 (inter-alpha-trypsin inhibitor heavy chain 4)
- ABCB1 (ATP binding cassette subfamily B member 1)
- CORIN (corin, serine peptidase)
- CALCRL (calcitonin receptor like receptor)
- LIF (LIF interleukin 6 family cytokine)
- EBP (EBP cholestenol delta-isomerase)
- F2 (coagulation factor II, thrombin)
- ERVW-1 (endogenous retrovirus group W member 1, envelope)
- CD80 (CD80 molecule)
- ANXA5 (annexin A5)
- FAS (Fas cell surface death receptor)
- IL2 (interleukin 2)
- GSTM1 (glutathione S-transferase mu 1)
- LY96 (lymphocyte antigen 96)
- CTSE (cathepsin E)
- KDR (kinase insert domain receptor)
- FCGR3A (Fc gamma receptor IIIa)
- TDO2 (tryptophan 2,3-dioxygenase)
- TBC1D9 (TBC1 domain family member 9)
- PGR (progesterone receptor)
- PAPPA (pappalysin 1)
- GSTK1 (glutathione S-transferase kappa 1)
- PRKAR2A (protein kinase cAMP-dependent type II regulatory subunit alpha)
- MDM2 (MDM2 proto-oncogene)
- NCOA2 (nuclear receptor coactivator 2)
- RAMP1 (receptor activity modifying protein 1)
- CRH (corticotropin releasing hormone)
- CD46 (CD46 molecule)
- PFKFB3 (6-phosphofructo-2-kinase/fructose-2,6-biphosphatase 3)
- MMP9 (matrix metallopeptidase 9)
- PROKR2 (prokineticin receptor 2)
- PROK1 (prokineticin 1)
- PTPRN (protein tyrosine phosphatase receptor type N)
- NME1 (NME/NM23 nucleoside diphosphate kinase 1)
- MAP3K1 (mitogen-activated protein kinase kinase kinase 1)
- MBL3P (mannose-binding lectin family member 3, pseudogene)
- PROKR1 (prokineticin receptor 1)
- GHRH (growth hormone releasing hormone)
- EPAS1 (endothelial PAS domain protein 1)
- TNFSF12 (TNF superfamily member 12)
- ERBB4 (erb-b2 receptor tyrosine kinase 4)
- AMH (anti-Mullerian hormone)
- VEGFA (vascular endothelial growth factor A)
- IL33 (interleukin 33)
- PAEP (progestagen associated endometrial protein)
- TAC3 (tachykinin precursor 3)
- HLX (H2.0 like homeobox)
- KDM5B (lysine demethylase 5B)
- HAVCR2 (hepatitis A virus cellular receptor 2)
- NOS3 (nitric oxide synthase 3)
- BCL6 (BCL6 transcription repressor)
- RHD (Rh blood group D antigen)
- BRD2 (bromodomain containing 2)
- ETV4 (ETS variant transcription factor 4)
- S100A8 (S100 calcium binding protein A8)
- PGF (placental growth factor)
- F5 (coagulation factor V)
- BCL2 (BCL2 apoptosis regulator)
- ARID1A (AT-rich interaction domain 1A)
- GSTT1 (glutathione S-transferase theta 1)
